SREBF2 (sterol regulatory element binding transcription factor 2)
Homo sapiens, ChEA3 tissue library, other lower GI

Content: genes co-expressed with the factor in samples of this tissue

Co-expressed genes (300):
PRRC2A, INPPL1, EIF4G1, UBA1, ZC3H7B, PCNX3, AGRN, ANKRD52, KHSRP, PRRC2B, PLXNB2, RAI1, TBC1D9B, CNOT12, CHD3, RUSF1, SLC39A7, USP22, DVL3, EEF2, SRCAP, CHTF8, SEC16A, NUMA1, TMEM184B,
KDM5C, HNRNPL, REPIN1, POM121, KMT2D, ABCA2, CCAR2, ATXN2L, ADD1, LARP1, DAG1, GANAB, U2AF2, DAB2IP, LDB1, SBF1, TNRC18, SF3A1, HCFC1, DAP, TM9SF4, CANT1, COPG1, MLLT1, LAMP1,
TAOK2, MAST2, ERGIC1, RAVER1, MEGF8, DIDO1, MAML1, ACTG1, TTYH3, NDST1, RBM15B, MAU2, SLC35E2B, RP11-958N24.1, USP19, FBRS, MTSS2, GJD3, MINK1, WDR6, RP11-350J20.9, DGCR2, TRIM8, UPF1, INTS1,
ZNF512B, HNRNPUL2-BSCL2, SMG5, SEC24C, SUPT6H, ZNF687, APH1A, ARF3, SDF4, GCN1, MAP4, SKI, CS, UNC5B, EIF2AK1, ILF3, WDR1, MTA1, FASN, PPIL2, FURIN, ATN1, PRR12, CEP170B, ARHGAP35,
SCRIB, PI4KA, CABIN1, GNB1, PHRF1, PGAP6, TBC1D16, ARID1A, ABL1, CLPTM1, NYAP1, RP11-45M22.4, MAVS, PYGO2, PBX2, BRD2, HDLBP, STRN4, AKT1, CASKIN1, TRAPPC14, H6PD, SNRNP70, NCSTN, SCAP,
TFDP1, NCOR2, RNF44, HMGA1, TSNARE1, ZNF384, TMEM94, CIC, ITPR3, SENP3, PKM, MTA2, RPN2, CSNK1G2, PHF2, BAG6, DDR1, DMPK, PKD1, SNRNP200, NOTCH1, ST6GALNAC1, LRP5, HDGF, BCL9L,
SUN2, ANAPC2, TRPC4AP, GNG8, LLGL1, TMEM214, DHCR24, OR13E1P, PFKL, CALM3, ZNF646, LENG8, MEIS3P2, CUL7, DHX38, MBD6, LRIG1, PIK3R2, ARAP1, TCAF1P1, GORASP1, P4HB, PTPRF, TSSK5P, FLII,
NECTIN1, EXOC7, ADGRA2, PABPC1, LMNB2, SRPRA, CALR, NHSL3, PFN1, PPL, HIRA, LRP10, MOGS, GPR107, ELF4, EIF4H, ATF6B, NFE2L1, SETD1B, UBE2Z, RAPGEF1, SRRM2, PLPPR3, AKAP8L, AGPAT3,
LEMD2, SF1, LAMB2, TMEM63B, ACTN1, FTH1, CTDSP2, CALCOCO1, BRPF3, GATAD2A, MYH9, PIGS, AKAP17A, TUBGCP6, MLLT6, SEPTIN9, COL1A2, PRPF8, KB-1269D1.8, CTB-50L17.10, NBEAL2, BRD1, MAN2B2, SZRD1, LASP1,
WFS1, RAB11FIP3, ARHGEF17, QRICH1, SIN3B, PAQR4, COL6A1, GBF1, CALML6, IP6K1, DVL2, EP400, CMIP, BCL2L2, POFUT2, EPHB4, ALKBH5, GLB1, PDXK, TSC2, EIF3L, PTPRS, PLXNA1, INCENP, LSS,
CDC42BPB, TRIM28, PKD1P1, CREBBP, ZDHHC9, DDX23, EMILIN1, QARS, TOM1L2, RP11-1212A22.1, PREP, FGFR4, CTTN, RP11-22B23.2, RPL23AP42, ERBB2, NUP210, ACLY, DDB1, ZNRF2P1, ARF1, ZNF862, MADD, TSPAN17, PIEZO1,
CIZ1, PLXNB1, CASC3, ITM2C, PEA15, BSDC1, PTBP1, PLCG1, SOX13, ZMIZ1, SLC38A10, UBN1, DOCK6, TSPOAP1, BCOR, WIZ, NUCB1, CDK9, TRAK1, PLEC, RRBP1, UBTF, ISY1-RAB43, KAT2A, TEX261
